# mmu-miR-188-5p

Organism: Mus musculus
Source: DIANA-TarBase v9

Targets supported by HITS-CLIP (147):
- Abcc2 (ATP-binding cassette, sub-family C member 2)
- Acin1 (apoptotic chromatin condensation inducer 1)
- Acly (ATP citrate lyase)
- Adam17 (a disintegrin and metallopeptidase domain 17)
- Adh5 (alcohol dehydrogenase 5 (class III), chi polypeptide)
- Afg1l (AFG1 like ATPase)
- Agxt2 (alanine-glyoxylate aminotransferase 2)
- Ajuba (ajuba LIM protein)
- Akirin2 (akirin 2)
- Akr1d1 (aldo-keto reductase family 1, member D1)
- Alas1 (aminolevulinic acid synthase 1)
- Angptl3 (angiopoietin-like 3)
- Ankrd17 (ankyrin repeat domain 17)
- Anxa2 (annexin A2)
- Apob (apolipoprotein B)
- Apoh (apolipoprotein H)
- Arap3 (ArfGAP with RhoGAP domain, ankyrin repeat and PH domain 3)
- Arfgef1 (ARF guanine nucleotide exchange factor 1)
- Arhgef7 (Rho guanine nucleotide exchange factor)
- Arid2 (AT-rich interaction domain 2)
- Arl2bp (ADP-ribosylation factor-like 2 binding protein)
- Arrb1 (arrestin, beta 1)
- Atp5f1b (ATP synthase F1 subunit beta)
- Atp7a (ATPase, copper transporting, alpha polypeptide)
- Auh (AU RNA binding protein/enoyl-coenzyme A hydratase)
- Brd2 (bromodomain containing 2)
- Brd4 (bromodomain containing 4)
- Btg1 (BTG anti-proliferation factor 1)
- Cat (catalase)
- Cbs (cystathionine beta-synthase)
- Ccdc50 (coiled-coil domain containing 50)
- Ciao1 (cytosolic iron-sulfur protein assembly 1)
- Clcn3 (chloride channel, voltage-sensitive 3)
- Clk2 (CDC-like kinase 2)
- Creg1 (cellular repressor of E1A-stimulated genes 1)
- Cyb5b (cytochrome b5 type B)
- Ddx3x (DEAD box helicase 3, X-linked)
- Ddx6 (DEAD-box helicase 6)
- Dlat (dihydrolipoamide S-acetyltransferase)
- Dync1li2 (dynein, cytoplasmic 1 light intermediate chain 2)
- Edc4 (enhancer of mRNA decapping 4)
- Ensa (endosulfine alpha)
- Ep300 (E1A binding protein p300)
- Ercc6 (excision repair cross-complementing rodent repair deficiency, complementation group 6)
- Faf1 (Fas-associated factor 1)
- Fam168b (family with sequence similarity 168, member B)
- Fasn (fatty acid synthase)
- Fbxo21 (F-box protein 21)
- Fbxw7 (F-box and WD-40 domain protein 7)
- Flnb (filamin, beta)
- Fndc3b (fibronectin type III domain containing 3B)
- Galnt2 (polypeptide N-acetylgalactosaminyltransferase 2)
- Gatad2b (GATA zinc finger domain containing 2B)
- Gc (vitamin D binding protein)
- Ghr (growth hormone receptor)
- Glg1 (golgi apparatus protein 1)
- Gnai2 (G protein subunit alpha i2)
- Gne (glucosamine (UDP-N-acetyl)-2-epimerase/N-acetylmannosamine kinase)
- Gng12 (guanine nucleotide binding protein (G protein), gamma 12)
- Gpd2 (glycerol phosphate dehydrogenase 2, mitochondrial)
- Gtf3c4 (general transcription factor IIIC, polypeptide 4)
- Hadha (hydroxyacyl-CoA dehydrogenase trifunctional multienzyme complex subunit alpha)
- Hectd1 (HECT domain E3 ubiquitin protein ligase 1)
- Hip1 (huntingtin interacting protein 1)
- Igf2r (insulin-like growth factor 2 receptor)
- Igfbp7 (insulin-like growth factor binding protein 7)
- Il6ra (interleukin 6 receptor, alpha)
- Ilk (integrin linked kinase)
- Immt (inner membrane protein, mitochondrial)
- Isoc2a (isochorismatase domain containing 2a)
- Itgb2 (integrin beta 2)
- Klf7 (Kruppel-like transcription factor 7 (ubiquitous))
- Klkb1 (kallikrein B, plasma 1)
- Ktn1 (kinectin 1)
- Lin52 (lin-52 DREAM MuvB core complex component)
- Lmbrd1 (LMBR1 domain containing 1)
- Lnpep (leucyl/cystinyl aminopeptidase)
- Macf1 (microtubule-actin crosslinking factor 1)
- Map3k1 (mitogen-activated protein kinase kinase kinase 1)
- Mbnl1 (muscleblind like splicing regulator 1)
- Mccc2 (methylcrotonoyl-Coenzyme A carboxylase 2 (beta))
- Mfsd1 (major facilitator superfamily domain containing 1)
- Mgat5 (mannoside acetylglucosaminyltransferase 5)
- Mmut (methylmalonyl-Coenzyme A mutase)
- Mpc2 (mitochondrial pyruvate carrier 2)
- Mrps2 (mitochondrial ribosomal protein S2)
- mt-Nd2 (NADH dehydrogenase 2, mitochondrial)
- Mthfd1 (methylenetetrahydrofolate dehydrogenase (NADP+ dependent), methenyltetrahydrofolate cyclohydrolase, formyltetrahydrofolate synthase)
- Ncor2 (nuclear receptor co-repressor 2)
- Ndst1 (N-deacetylase/N-sulfotransferase (heparan glucosaminyl) 1)
- Ndufb8 (NADH:ubiquinone oxidoreductase subunit B8)
- Nfil3 (nuclear factor, interleukin 3, regulated)
- Nipbl (NIPBL cohesin loading factor)
- Nsd2 (nuclear receptor binding SET domain protein 2)
- Nsd3 (nuclear receptor binding SET domain protein 3)
- Otc (ornithine transcarbamylase)
- P4hb (prolyl 4-hydroxylase, beta polypeptide)
- Pakap (paralemmin A kinase anchor protein)
- Parp1 (poly (ADP-ribose) polymerase family, member 1)
- Pecr (peroxisomal trans-2-enoyl-CoA reductase)
- Plagl2 (pleiomorphic adenoma gene-like 2)
- Pls3 (plastin 3 (T-isoform))
- Plxnb1 (plexin B1)
- Ppp3r1 (protein phosphatase 3, regulatory subunit B, alpha isoform (calcineurin B, type I))
- Prrc2c (proline-rich coiled-coil 2C)
- Ptprc (protein tyrosine phosphatase receptor type C)
- Rab40c (Rab40C, member RAS oncogene family)
- Rad23b (RAD23 homolog B, nucleotide excision repair protein)
- Ranbp10 (RAN binding protein 10)
- Rap2c (RAP2C, member of RAS oncogene family)
- Rbm39 (RNA binding motif protein 39)
- Rbm5 (RNA binding motif protein 5)
- Rnf166 (ring finger protein 166)
- Rrbp1 (ribosome binding protein 1)
- Sap130 (Sin3A associated protein 130)
- Scaf11 (SR-related CTD-associated factor 11)
- Setd2 (SET domain containing 2)
- Setd5 (SET domain containing 5)
- Slc25a46 (solute carrier family 25, member 46)
- Slc33a2 (solute carrier family 33 member 2)
- Slc39a3 (solute carrier family 39 (zinc transporter), member 3)
- Slc71a2 (solute carrier family 71 member 2)
- Snrk (SNF related kinase)
- Snx13 (sorting nexin 13)
- Snx14 (sorting nexin 14)
- Srpra (signal recognition particle receptor alpha)
- Srsf7 (serine and arginine-rich splicing factor 7)
- St3gal4 (ST3 beta-galactoside alpha-2,3-sialyltransferase 4)
- Strn (striatin, calmodulin binding protein)
- Tbl1xr1 (Tbl1x/y related 1)
- Tmx4 (thioredoxin-related transmembrane protein 4)
- Tns2 (tensin 2)
- Trim59 (tripartite motif-containing 59)
- Ttc7 (tetratricopeptide repeat domain 7)
- Tti1 (TELO2 interacting protein 1)
- Ubap2l (ubiquitin-associated protein 2-like)
- Ube2k (ubiquitin-conjugating enzyme E2K)
- Ube2q1 (ubiquitin-conjugating enzyme E2Q family member 1)
- Usp15 (ubiquitin specific peptidase 15)
- Utp20 (UTP20 small subunit processome component)
- Utp4 (UTP4 small subunit processome component)
- Vdac1 (voltage-dependent anion channel 1)
- Wdr26 (WD repeat domain 26)
- Wdr7 (WD repeat domain 7)
- Ythdf3 (YTH N6-methyladenosine RNA binding protein 3)
- Yy1 (YY1 transcription factor)
- Zfhx3 (zinc finger homeobox 3)

Targets supported by HITS-CLIP, Microarrays (5):
Abca1, Dpp7, Lgals8, Pxk, Xdh

Targets supported by Microarrays (612):
Epha7 Alpl Pgap2 Ch25h Igf2 Fnip1 Arhgef6 Pla2g4c Il15ra Irf7 H2-K1 Spry1 Rnf135 Oasl1 Ifih1 Pml Irf9 Nlrc5 Rtl3 Kcnj15 Mgp Helz2 Parp10 Prkce Smpdl3a
Tlr2 Capn6 Plekha4 Stc1 Cd274 Rnf213 Ctrl Tmem86a Igsf10 Slc36a2 Eya1 H1f2 Phyh Sox9 Hcar2 Il6 Gm12185 Tmem140 Xaf1 Etnk1 Pappa2 Tcn2 Sned1 Scara5 Vcpip1
Nampt Hmox1 Dhrs9 Apobec3 Ogfr Meiob Fyco1 Ifi205 P2rx4 Abi3bp Dbp Plag1 Adar Mmp13 Ap3m2 Dyrk1b Tmem67 Pik3r3 Selenow Plxnc1 Ddit4l Ascc3 Gbp3 Cpa6 A4galt
Coxfa4l3 Pnpt1 S1pr1 Nuak1 Atp8b1 Smcr8 Gbp7 Atf3 Usb1 Eif2ak2 Zfyve26 Clec2d Zcchc2 Fbln5 Itpkb Whamm Grn Mxd1 Ddx24 Ly6a Ifi207 Gsdmd Milr1 Npr3 Aox1
Nmi Fmod Apod Acaa1a Cngb3 Prelp Hap1 Abca9 Ifit3 Ly6e Ces1g Pik3ip1 Batf2 Gda Trim12c Or8b53 Usp25 Rora Ube2l6 Rtp4 Slc1a3 Ifit3b Hsh2d Thrb Kng1
Zfp324 Tiparp Pik3r5 Tmem106a Fap Cnp Dusp28 Ifi27l2a Ifitm3 Cstad Trafd1 Col6a2 Ism1 Pcgf5 Adamts6 Dhrs3 Irf2 Kcna4 Egfr Eif4e3 Stoml1 Hdc Gata3 Asah2 Samhd1
Dll1 Gm49342 Gm5431 Gbp9 Atp10a Rfx5 Slfn9 Pnpla7 Gpx3 Daxx Tnfrsf14 Fgd6 Trim6 Enpp3 Egr1 Tor3a Mertk Casp1 Ogn Cyp2r1 Trabd2b Fbxo7 Enpp5 Egln1 Twist1
Sfrp2 Snx32 Anpep Fndc3a Ikbkg Gys1 Bambi Tuft1 Slfn8 Olfml2b Islr Tap2 Phf11c Aftph Plekhf2 Irf1 Hilpda AW112010 Mx1 Sh2d6 Nudt13 Fkbpl Zbtb16 Dok1 Stat2
Tmem119 Ccng2 Oas1c N4bp1 Cxcl9 Nlgn2 Psmb10 Gria3 Cyp1b1 Rspo2 Il18bp Neurl3 Tsc22d3 Ifi209 Zfp36l1 Tdrd7 Cfh Tent5a Myd88 Mylip Tapbp Arrdc3 Glb1l Ly6i Asap3
Itpr1 Adamts12 4930426L09Rik Akr1c14 Ablim1 Fat4 Itga1 Clca2 Iigp1c Mme Trim26 Otud5 Ppef1 Trp53inp1 Tceal1 Cped1 Greb1 Gas6 Plxna2 Angpt4 Parp14 Plscr2 Zfc3h1 Ptgfr Rab3il1
Elf1 Gabrr1 Tnn Tor1aip2 Phactr1 Cutc Svep1 Ppargc1a Slc36a1 Znfx1 Sectm1a Slc25a28 Lpl Mill2 Klhl24 Ankrd44 Ifitm6 Rigi Slc31a2 Gzf1 Lmo2 Idua Hbp1 Tmem175 Il1rn
Aspn Ctsk Unc5c Socs1 Edil3 Dhx58 Psmb8 Fcgr4 Tapbpl Oas2 Angpt1 Ifit2 Ifit1 Gpm6b Tspan18 Fam53b Ddit3 Phf11a Selenop Hfe Ctns Cblb Ikbke Soat2 Klf8
Ppm1k Mitd1 Il15 Setbp1 Atg14 Pvr Lbp Aldh1a1 Adra1b Phf11d Prr5l Calhm5 Six1 Nr1h4 Zfp296 Aldh3b1 Cgas Pdp1 Rasa4 Ankrd12 Fnbp4 Ypel2 Trim30d Gramd1b Adm
Slc38a7 Trim14 Ccnd3 Capn5 Brwd3 Dpep1 Wdr81 Tor1aip1 Parp11 Shisa5 Sobp Casp7 Cyp4f13 Stard3 Rasl11b Enpp4 Inpp1 Rbm43 Fosl1 Hgf Atm Tmem53 Pdgfrl Ptpn14 Igf1
Lmcd1 Slfn5 Zfhx4 Nt5c3 Tlr3 Trim12a Prkg1 Zc3hav1 Stx3 Jade2 Ddb2 Rubcnl Cxcl10 Rab29 Slfn3 Abcd1 Dhrs11 Ifit1bl2 Cd69 Mid1 Isg20 Lgals9 Gnb4 Gcnt2 Gadd45g
Ndnf Hp Has2 Ppp1r3c Kat2b Zc3h6 Htr2a Rgs2 Ccn5 Smoc2 Ddx60 Ecm2 Ednra Smg7 Bcl9 Kdm5b Rnasel Aspa Lrrn4cl Fzd8 Zfp945 Ccrl2 Hopx Tmem100 Dclre1c
Arrdc4 Runx1t1 Samd9l Glipr1 H2-M3 Foxc1 Ell Vnn1 Rassf2 Gm4841 Vwa5a Tmem229b Nab2 Csta2 Scarb2 Dtx3l Katna1 Apol7a Tenm4 Trim69 Ier3 Tgfbr3 Amer1 Oas1a Ifnb1
Mab21l2 Taok3 Slco1a6 Oasl2 Enpp2 Cdsn Omd Slc25a22 Ifi44 Tut7 Tgfb3 Trim34a Pdgfra Zfp719 Calhm6 Rnf114 Arel1 Ehd4 Casp12 Fmo1 Krtap1-5 Tet2 Slamf8 Dock4 Aim2
Khnyn Gbp4 Snx33 Rin2 Dennd6b Gbp2b Tnfsf10 Serpina3n Ccn3 Ehd3 C1qtnf1 Lrch1 Maf Btbd2 Foxred2 Zup1 Btc Atosa Naip2 Trim30a Mest Lrrc17 Oas3 Enpep Postn
Loxl3 Gpnmb Glis3 Ezh1 Apol6 Rnf31 Col3a1 Ston2 Unc93b1 F7 Tnfrsf11b Idnk Ifi214 Wdfy1 Ankfy1 Jak2 Slc16a4 Il18 Trim21 Psmb9 Cxcl13 Asb13 Aldh1a7 Bcar3 Gbp8
Amy1 Plac8 B4galt5 Dnase1l3 Fbxw17 Dusp1 Bcl6 Trim56 Nod1 Elmo1 Trim25 Alpk1 Npc2 Gca Rnf217 Iigp1 Casp4 Stard5 Cemip2 Tifa Tm6sf1 Heatr9 Rsrp1 Clic5 Peli1
Mmp23 Crebrf Herc6 Zbp1 Nub1 Ehbp1 Plce1 Nfatc4 Ifna4 Pdk4 Mlxipl Prdm9 Lgals3bp Dlx5 Fbxo39 Tap1 Kng2 Txnip Enc1 Kcnk5 Osr1 Kif21a Ar Ca13 Itpr2
Mlkl Plxdc2 Pttg1 Dapp1 Slc25a35 Niban1 Stx4a Parp9 Scube3 Stat1 Plscr4 Slc25a44 Steap4 Usp18 Mpeg1 Ifi213 Irf5 Map3k8 Dusp10 Psme1 Pappa Plagl1 Naip5 Lmbr1l Kdm7a
Selenbp1 Lipg Ldhb Ifi35 Hoxc8 Parp8 Elmod2 Dcp2 Slco1a5 Ctso Irgm1 Itgbl1 Apela Lynx1 Cmpk2 Zfp36 Epsti1 Sp140l1 Ms4a4d Ldaf1 Nat2 Zfp455 Parp3 Sp100 Tcirg1
Bst2 Parp12 Serpinb8 Hsd17b11 Slfn2 Mov10 H2-Q4 Ccl5 Agrn Rsad2 Angptl4 Apobec1

Targets supported by qCLASH (9):
- Clic4 (chloride intracellular channel 4)
- Dhx33 (DEAH-box helicase 33)
- Eif4a1 (eukaryotic translation initiation factor 4A1)
- Kmt2d (lysine (K)-specific methyltransferase 2D)
- Mzb1 (marginal zone B and B1 cell-specific protein 1)
- Ncln (nicalin)
- Nucb1 (nucleobindin 1)
- Srrm2 (serine/arginine repetitive matrix 2)
- Syncrip (synaptotagmin binding, cytoplasmic RNA interacting protein)
